Activated PKN1 Stimulates Transcription Of Androgen Receptor Regulated KLK2 And KLK3 R-HSA-5625886
Homo sapiens, Enrichr library Reactome 2022

Set type: genes taking part in a curated pathway
Resource: https://reactome.org/download-data

Genes (36):
AREG, H2AB1, H2AC14, H2AC19, H2AC20, H2AC4, H2AC6, H2AC7, H2AJ, H2AX, H2AZ1, H2AZ2, H2BC1, H2BC11, H2BC12, H2BC12L, H2BC13, H2BC14, H2BC15, H2BC17, H2BC21, H2BC26, H2BC3, H2BC4, H2BC5,
H2BC9, H3-3B, H3C13, H3C7, H4C15, KDM1A, KDM4C, KLK2, KLKB1, NCOA2, PKN1
